Organism: Homo sapiens
Source: ChEA3, ARCHS4 co-expression library
Content: the 300 genes whose expression follows the factor's most closely across public RNA-seq samples

Co-expressed genes (300):
PNPLA1 FAM90A4P POLR3GP2 IFNWP4 SPEM1 OR4C48P PSORS1C2 LRRC74A TRIL DUX4L46 XRCC6P5 FAM90A10 EIF4E1B OR10AA1P CLEC4GP1 PSORS1C1 ZNF660 KRT18P38 PRR20A PRR20B PRR20D PRR20E USP17L9P PRR20C USP17L6P
MTCP1 USP17L11 OR2AQ1P POU4F3 CLUH USP17L8 LDB1 FAM90A12 GLB1L SLC1A7 DUX4L32 UGT3A1 CRAT DUX4L21 TUBB4B USP17L7 IGHEP1 TMEM238L POLR3K MKNK2P1 USP17L15 BST1 FAM90A24 SYT15 GPR156
PABPC1P13 HSD17B1 MST1L SERHL2 SLC60A2 TCP11X3P STX1A CPQ FAM90A17 CIMIP2A USP17L2 IZUMO2 SAPCD2P3 TMEM72 RPL7P22 USP17L16P USP17L14P AFAP1 MED15 HSPA12A ERG FRMPD3 OR7E108P FRMPD2B TAAR9
CHST5 ARPIN KRI1 EBPL SCIMP MESTP2 KIR2DS5 HOXD13 IRS4 MADCAM1 KLHL15 ZBTB8B HOXA11 TAF3 ZNF703 FAM90A22 GJB6 RXRB RUNX3 OR5M5P SUN3 TUBB1P1 RLN3 SLC35F4 OR5BJ1P
FOXC1 POM121L14P RAP1GAP HIGD1AP17 GM2AP1 USP17L20 CLUHP11 MAZ OXCT2 NDST2 MST1P2 HOXA13 FOSB USP17L10 MPPE1P1 PCCB BUD23 STRADBP1 CDT1 ZNF711 CTBP2P4 OR10AK1P NFKBIA ARHGAP42P4 PASK
WFDC3 LRRC37A5P IGKV1-22 SPZ1 HCAR2 OR3D1P POMGNT1 ZMYND19 ACER2 TUBB8P5 TLL2 UBA2 MST1 USP17L17 TBX1 SMCO4 PABPC1P6 OR51M1 MZT2A TNFSF12 PRELID3A SLC44A3-AS1 BHLHA15 FAM90A9 HES4
ZNF503 PPP1R3D ZNF473 BARX1 PIGBOS1 OR4A21P COQ6 PEDS1 HOXD10 CDC25A PGAM5 CYP4F30P HOXD11 ZNF843 YBX1 SMC1A MRPS30 NICN1 NEXMIF DHX37 ZNF598 PGBD4P4 LY6G5B SFI1 PDLIM1P2
OTUD7B RANGAP1 HMGB3P2 ATAD3A NBPF21P SCML1 OR7E116P LMNB2 THSD7B LRP3 MBD3 RPS2 PKN3 KCTD15 HMX1 NBPF1 PRPF38AP1 SMG1P7 MAP1LC3C ZNF768 NLGN2 NUP133 HOXC4 PARP1 FAM90A2P
HNRNPUL1 AADACL3 MNX1 MTA1 DCAF11 DHFR GLYCAM1 POLE RAC3 RPL12P46 UBTF RCC2P5 IGKV2-23 ZNF45 CHAF1A ZNF737 MYBBP1A IGKV2-14 CDKN2A EEF2 SNX18P14 TMUB2 TICRR BIRC5 RPS4X
VNN3P RPL7P12 OTOP3 CITED4 SLC27A5 SLC6A10P ESPL1 RNF40 IMPDH1P6 OR2T10 NF1P8 E2F1 SLC35A2 BCOR DDX11 IRF2BP1 MFSD2A PWP2 CDH22 MYBL2 LINC01347 ALYREF UBE2M NOC2L AMDHD1
RYR3 H2AX OR4N1P MTND2P20 ARHGAP42P5 GOLGA8VP UBE2S SNX22 DENND2A NUP155 AGMO RUVBL2 CSNK1E HOXA10 SLFN11 HNRNPL BRD2 SF3A2 DUX4L16 MYO19 LINC00328-2P HMGB1P39 DUX4L35 XRCC3 ISL2
TKTL1 NRARP PSMB3P2 HOXA5 PODN CCNF DDX39AP1 MAS1LP2 CDCA4P3 FBXL19 RPL4 SPATA31E2P EXO1 IFT25 ZNF226 TOMM20 SEC23IP REST KIF21B ENTREP3 RASL10B IRAK1 PRC1 ZNF629 HOGA1

Transcription factor: NKX24
